Organism: Homo sapiens
Source: Enrichr library DepMap CRISPR GeneDependency CellLines 2023
Set type: genes whose CRISPR knockout reduces the fitness of a cancer cell line
Resource: https://depmap.org/

Genes (474):
SEPSECS, CEP85, SDHB, RAB11A, GATC, MRPL50, SUMO2, SLC3A2, NPM1, RRAGD, PMM2, DDX28, FAAP20, MRPS31, TRIM9, ZNF658, EP300, KRTAP10-1, UMPS, NMNAT1, YWHAZ, TAF11, ELF2, RABIF, ANXA2R,
TUBE1, RPL21, NGRN, TOX4, CXADR, CEP350, LCE2C, COMMD8, HSD17B10, UBE3D, GATA6, PMVK, HUS1, LST1, TOR2A, SERF2, H2AC7, C1orf74, RPL6, TAFAZZIN, CSH2, MRPS35, TRMT1, IL9R, SP2,
MRPS18B, DPM2, METTL5, NPC1L1, CYC1, SLC20A1, CSNK2A3, EXOC8, MRM2, COX5B, SMARCA4, H2AC25, CHTOP, PIGY, HYDIN, RPUSD4, RNF168, CS, SKIC2, RPS10, CKS2, KIAA2013, SELENOH, EMC1, KRTAP10-9,
EPC2, NCOA4, DAZAP1, SMS, LIAS, MMGT1, E2F3, ZNF322, GTPBP8, XRCC1, IGLON5, SFTA2, DERL2, BMPR1A, MRPS28, DIS3L, MYBPHL, SLC25A33, NDUFS2, MRPL9, DDX1, YJEFN3, KRAS, FERMT3, TMEM185B,
COA6, ISYNA1, KRT33A, TWF1, RB1CC1, KATNB1, UBIAD1, RELA, PRADC1, PRKACA, LARP1, RDM1, PRAMEF18, SMG1, PTAR1, CXCL2, JAZF1, OR2C3, FAR2, LTB4R, SMIM7, LTF, UQCRQ, GTSE1, UQCC2,
ENSA, BTAF1, MARCHF9, CIRSR, ZNF593, COA7, GLRX5, KLF5, MBNL1, PSTK, DPYD, OR4K1, GRAP, PIGU, SHLD2, TACC3, TAPT1, MXRA7, MRPL14, SREBF1, KIF18B, MED24, ARMC10, HOXC4, RFK,
PARL, ATP5ME, RPSA, SUZ12, PDCD5, WDR70, RBM10, LARP4, TSEN34, SOWAHC, SIGLEC11, TKT, EMC4, MRPL48, ZWILCH, COQ5, EED, MIX23, MRPL17, IER3IP1, COX11, UNC50, RPS2, GYPE, KCTD10,
FZR1, MRPL3, CPAMD8, WDR83OS, RPUSD3, BORCS8, CCND2, LARP6, MPRIP, RPRD1B, RCC1L, OR52W1, PIGH, TRIP13, POLR1D, TRNAU1AP, KIAA1143, GOLGA6L6, PIN1, STRADB, TIMM17A, LGALS9B, ASCC3, NAMPT, DHODH,
FCGR1A, MRPL16, TBC1D28, BCS1L, OR1D5, TSPAN11, MIOS, MRPL47, TCF7L2, DIDO1, BRD2, FIS1, DNAJB6, H2BC26, NDUFB1, MED19, BAZ1B, MRM3, MIPEP, RRP36, H4C1, MINDY2, EEF1A1, TCERG1, DRAP1,
PSPC1, FBXO42, SERINC4, RLIM, RHBDF1, AQP7, ATP23, MICOS10, SEPHS2, NFRKB, SACK1D, PF4, TSC22D2, PGLS, CAD, TBC1D10C, RPL7L1, UQCC3, UBE2Z, GPI, ATG9A, NR2C2AP, TTC9C, NDUFA2, ITGAV,
GATAD2A, NME2, SLC39A10, NXT1, RRN3, NIPBL, BIRC6, COG7, COQ3, KRTAP23-1, SPTSSA, CCDC87, MRPL15, MYBL2, NDUFAF3, MRPS15, CCDC43, RPL35A, FKBP1A, RARS2, POLR1G, COASY, VOPP1, RAB10, APOOL,
SKIC3, PHF12, SLC2A1, SPRR1B, METTL17, MRPS6, PIK3CB, KNTC1, CIT, CRYGD, MRPS30, RGP1, PRRC2A, OR1E2, AKR1D1, AQP10, TEFM, BNIP3, MKRN1, TEDC2, SETDB1, UXS1, VMA21, ERBB2, CEP43,
MRPL54, DARS2, CEP295, NCKAP1, OR7G2, PTGES3, HNRNPR, RASSF4, SELENOW, OR4N2, RPIA, SPICE1, KRT8, MOG, RRAGA, MT1F, GOT2, LIMD2, PNKP, ATP1B3, PLAC9, TCAF1, DNLZ, KDSR, TYRO3,
HSF1, ATP5PF, MRPL23, CLPB, LCE1F, BRAF, FAM177A1, ZMYND8, LGI1, INTS4, PLEKHM1, RMI2, EIF3L, KRTAP4-3, LENG1, PIN4, SNRNP48, DPM1, LIN7C, YAP1, SNRPD3, BRI3, NFKBIE, EEFSEC, NDUFA13,
GUCA2A, PARS2, PSD4, COX4I1, WDR36, RPL15, CSDE1, HAPLN2, TSFM, NUTM2A, VTI1B, MAPKAP1, IMPDH2, MRPS27, ARHGAP11A, CCDC12, FOXO3, NDUFB6, EPOP, TRIM28, NDUFA5, ZFC3H1, ATP5MC1, THUMPD1, MRPL24,
PRPF39, RNASEK, CDK6, WRN, LLPH, ARHGAP27, ELL2, SRRM2, DLGAP3, H3C7, ATP5MG, TNPO1, MRPL46, PPM1D, EIF3K, LCE3A, CDC25A, PPA2, PPM1G, HEMK2, METTL1, BSCL2, ANKRD49, MRPL19, SPINT1,
CCDC22, OR2T2, ADGRE2, SINHCAF, MDM2, UQCC1, SLC25A38, DNAJA1, HCFC1R1, LACTB, H3C4, DHX29, NFE2L3, MTRF1L, CTNNB1, SLC25A5, FBLIM1, MRPL12, COQ2, NDUFB11, KRT28, FDX1, LAMTOR4, ZNF217, ZFAND5,
FAM50A, ENO1, RPL23A, SLC25A41, DPY30, H2AC21, PIGC, RPL36A, TSLIG3B, MIMS1, STAT5A, HSP90AB1, HNRNPUL2, PDCL, CACYBP, TMSB10, FBXO47, GLRX3, UBE2V1, ADAT3, SLC16A1, IPPK, MANF, NDE1, HEATR3,
USE1, LRRC37A3, RNF181, COX6C, ZP3, PROCA1, MEN1, TUFM, HK2, MRPL51, RPL22L1, MRPL58, CEP97, KAT7, RPL13A, ZBTB39, MRPS7, TEN1, ADSS2, GNAQ, UBE2S, TRIM61, LSM12, PRORP

Gene list: LoVo
